Organism: Canis lupus familiaris
Source: Gene Ontology annotations
Aspect: biological process
Evidence codes: IEA electronic annotation

Genes annotated directly (1):
- NLRP12 (NLR family pyrin domain containing 12): involved in, IEA

GO term: negative regulation of Toll signaling pathway
Any process that stops, prevents, or reduces the frequency, rate or extent of the Tl signaling pathway.
Identifier: GO:0045751
Synonyms: down regulation of Toll signaling pathway; down-regulation of Toll signaling pathway; downregulation of Toll signaling pathway; negative regulation of Tl signaling pathway; negative regulation of Tl signalling pathway
Parent terms: is a regulation of Toll signaling pathway; is a negative regulation of signal transduction
Regulates: negatively regulates Toll signaling pathway
